microRNA set: GCCGGUG
Species: Arabidopsis thaliana
Database: miEAA, miRBase Seed family mature

microRNAs (1):
- ath-miR8176
